Transcription factor: ZNF320 (zinc finger protein 320)
Species: Homo sapiens
Database: ChEA3, ARCHS4 co-expression library
Content: the 300 genes whose expression follows the factor's most closely across public RNA-seq samples

Co-expressed genes (300):
TRIM72 PCDHB1 ZBTB8B CA5A PGBD4 FAM221A TLCD2 AFMID ZNF793 ZNF556 NPFFR1 ZBTB8A ZNF70 SHOX SUZ12P1 CNR2 MTHFD2P1 TSLIG3C HCAR1 HNRNPA1P54 ZNF713 ZNF891 ZNF506 ALG14 MARVELD2
ZNF26 AP4S1 TCF23 MPV17L GTF2IRD2 CACNA1A RBM22P2 RPS6KA5 PDE11A ZSWIM1 ZNF688 ZNF554 SPATA4 MOGAT3 XPNPEP3 SLC35E3 MCF2L2 ZNF665 MARVELD3 NMNAT1 ZNF774 ZNF66 ZNF431 BCDIN3D GEMIN6
CDKL1 TRIM73 TRIM41 PKD1L2 LRRC57 KIR3DX1 BTBD7P1 SCLY ZNF333 MYO3B GDPGP1 TCEANC2 TMEM266 SLC25A45 OR7D2 PRSS27 SH2D3A ZNF850 BCAS4 ZNF716 CCDC122 MORN3 NMTRS-TGA3-1 IGHD1-1 IGHD1-14
IGHD1-20 IGHD1-26 IGHD1-7 IGHD1OR15-1A IGHD1OR15-1B IGHD2-21 IGHD4-11 IGHD4-17 IGHD4-23 IGHD4-4 IGHD4OR15-4A IGHD4OR15-4B IGHD5-12 IGHD5-18 IGHD5-24 IGHD5-5 IGHD5OR15-5A IGHD5OR15-5B IGHD6-13 IGHD6-19 IGHD6-25 IGHD6-6 IGHD7-27 IGHVIII-22-2 TRBD1
TRDD1 TRDD2 TRDD3 TRIM60P10Y ELOCP4 ZNF8 SFI1 IGHD3OR15-3A IGHD3OR15-3B TSPY21P ELOCP13 OLA1P3 KRTAP5-14P WTIP MTND3P3 YWHAEP2 ANKS4B MRPS17P1 TSPY16P CNKSR3 IGHD2OR15-2A IGHD2OR15-2B PCNX2 C5AR2 HERC2P8
ZNF383 RILPL1 SLC25A16 PDZD7 METTL21A ELOCP9 CATSPERG HERC2P5 ZNF785 CDY8P SPIRE2 ZNF382 ZNF674 RHD TMEM192 NUGGC LRRC37A MTND3P20 ACBD7 NIFKP4 TFAP4 PDE4C PCDHA4 TMEM212 ISY1-RAB43
ATP1A4 ACOT11 SHISA9 ZNF527 CYSLTR1 PPIL6 ZNF445 DAND5 SCUBE1 IZUMO2 KIF6 ASB3 HINFP SZRD1 ADGRD2 ERCC4 CEP43 PPARA ZBTB25 ADAMTSL3 APH1A IGKV2D-36 CCNB3P1 SCAND2P IDO2
ZNF557 LRRC74B RNFT2 NEK8 PXMP4 ZNF829 P2RX5-TAX1BP3 ASPA SLC9A4 OPA3 FBXO48 FAM227A ELOCP10 ELOCP34 RDH13 TMEM105 KCTD19 TMEM68 CACNA1D U2AF2 HMGN1P14 LRTM1 AGO3 PRR19 PSPN
AP1M1 MGAT4C GABPB2 HTN1 HELB SLC36A2 WDPCP RAB35 GANAB SLC26A8 HYKK USP8 MTO1 METTL2B PPIAL4G PPP5D1P ZNF726 UPF1 CRIPTOP1 EFCAB11 RHBG ATXN7L3 DAPK2 GK5 F2RL3
ZNF843 NSRP1 TSPAN10 PCDHGA6 LRRC59 KCNG4 USHBP1 AMD1P4 ZNF562 CFAP92 UBXN2A CCDC125 MS4A10 TMEM213 RSRC1 ZC3H8 ZNF414 TERB1 SLC35A3 ZNF844 TTC7B GRAMD4P3 BNIP3P28 FAM124A USP9YP24
RPS3AP46 XKR9 GLB1L3 RPS6KA6 CEACAM22P BRK1P2 GPR85 RPGRIP1 LINC02210 PRPF19 ZNF101 EFCAB12 ELOCP33 FLII ZBTB3 WDR1 RPP14 SEPTIN14 TOGARAM2 MOGS CYP27C1 NUCB1 OPRD1 NEK5 PPP1R9B
CFAP74 USP5 POU2F3 OLA1P2 ZNF969P ZNF273 MIXL1 PPP6R1 MTFMT PAAF1 INTU PDGFA CRPPA SPRYD4 SDF4 TSSC2 FUT2 LRRC36 U2AF1L4 P4HB SEC61A1 SLC14A2 CFAP69 FAM228B FAM110D
